Organism: Homo sapiens
Source: DisGeNET, all sources
Class: Disease or Syndrome

Score 0.3 or more (1):
PROS1

Score 0.1 to 0.3 (2):
- F2 (coagulation factor II, thrombin)
- F5 (coagulation factor V)

Score below 0.1, mostly text-mined (16):
- SERPINC1 (serpin family C member 1)
- COX8A (cytochrome c oxidase subunit 8A)
- MTHFR (methylenetetrahydrofolate reductase)
- PROC (protein C, inactivator of coagulation factors Va and VIIIa)
- SERPINE1 (serpin family E member 1)
- C4BPB (complement component 4 binding protein beta)
- LPA (lipoprotein(a))
- PLG (plasminogen)
- TFPI (tissue factor pathway inhibitor)
- C4BPA (complement component 4 binding protein alpha)
- GLA (galactosidase alpha)
- ATXN3 (ataxin 3)
- PSD (pleckstrin and Sec7 domain containing)
- VWF (von Willebrand factor)
- C20orf181 (chromosome 20 putative open reading frame 181)
- PGR-AS1 (PGR antisense RNA 1)

Disease: Protein S Deficiency
UMLS: C0242666
